Organism: Bos taurus
Source: Gene Ontology annotations
Aspect: cellular component
Evidence codes: IEA electronic annotation; ISS sequence or structural similarity

Genes annotated directly (5):
- C7 (complement C7): is active in, IEA; ISS
- C6 (complement C6): is active in, IEA
- C9 (complement C9): is active in, ISS; IEA
- C8A (complement C8 alpha chain): is active in, IEA
- C5 (complement C5): is active in, ISS

GO term: other organism cell membrane
The cell membrane of a secondary organism with which the first organism is interacting.
Identifier: GO:0044218
Parent terms: is a other organism part
